Relations of Homo sapiens NDUFA4P1 in curated interaction databases, through Pathway Commons

NDUFA4P1 interacts with CUL3 (BioGRID) [PMID 21145461].